Organism: Homo sapiens
Source: miEAA, miRPathDB GO Biological process mature

microRNAs (60):
hsa-miR-101-3p, hsa-miR-106a-5p, hsa-miR-1181, hsa-miR-124-3p, hsa-miR-125a-5p, hsa-miR-125b-5p, hsa-miR-126-3p, hsa-miR-127-3p, hsa-miR-133a-3p, hsa-miR-133b, hsa-miR-135a-5p, hsa-miR-145-5p, hsa-miR-146a-5p, hsa-miR-148a-3p, hsa-miR-148b-3p, hsa-miR-150-3p, hsa-miR-152-3p, hsa-miR-155-5p, hsa-miR-15a-5p, hsa-miR-15b-5p, hsa-miR-184, hsa-miR-187-3p, hsa-miR-195-5p, hsa-miR-199a-5p, hsa-miR-200a-3p,
hsa-miR-200b-3p, hsa-miR-200c-3p, hsa-miR-205-5p, hsa-miR-21-5p, hsa-miR-214-3p, hsa-miR-218-5p, hsa-miR-22-3p, hsa-miR-223-3p, hsa-miR-224-5p, hsa-miR-23a-3p, hsa-miR-23b-3p, hsa-miR-27a-5p, hsa-miR-29b-3p, hsa-miR-3065-5p, hsa-miR-3191-5p, hsa-miR-320c, hsa-miR-34a-5p, hsa-miR-34b-5p, hsa-miR-34c-5p, hsa-miR-410-3p, hsa-miR-4315, hsa-miR-451a, hsa-miR-4790-5p, hsa-miR-497-5p, hsa-miR-5587-3p,
hsa-miR-574-3p, hsa-miR-582-5p, hsa-miR-595, hsa-miR-618, hsa-miR-625-3p, hsa-miR-6755-3p, hsa-miR-6856-3p, hsa-miR-708-5p, hsa-miR-9-3p, hsa-miR-9-5p

microRNA set: lymphocyte activation
